Organism: Homo sapiens
Source: miEAA, miRTarBase mature

microRNAs (35):
- hsa-miR-6732-5p
- hsa-miR-3621
- hsa-miR-6825-5p
- hsa-miR-6081
- hsa-miR-6845-3p
- hsa-miR-654-5p
- hsa-miR-4722-5p
- hsa-miR-4281
- hsa-miR-6165
- hsa-miR-541-3p
- hsa-miR-4258
- hsa-miR-939-5p
- hsa-miR-4779
- hsa-miR-296-5p
- hsa-miR-7108-3p
- hsa-miR-491-5p
- hsa-miR-7106-5p
- hsa-miR-6756-5p
- hsa-miR-6773-5p
- hsa-miR-6752-5p
- hsa-miR-7110-5p
- hsa-miR-3175
- hsa-miR-6786-5p
- hsa-miR-1343-5p
- hsa-miR-6763-5p
- hsa-miR-6894-5p
- hsa-miR-4651
- hsa-miR-4661-3p
- hsa-miR-6769b-5p
- hsa-miR-3150a-3p
- hsa-miR-92a-2-5p
- hsa-miR-6766-5p
- hsa-miR-608
- hsa-miR-6842-5p
- hsa-miR-6724-5p

microRNA set: MFRP
